# AT2G48100 binding targets

Organism: Arabidopsis thaliana
Source: Plant Cistrome DAP-seq (O'Malley et al. 2016)
Assay: DAP-seq on native, methylated leaf genomic DNA
Peaks: 57
Target rule: peak summit from 1,000 bp upstream to 200 bp downstream of the gene start

Genes with a peak near their start (19):
AT1G26140, AT1G33590, AT1G61860, AT1G69526, AT2G01010, AT2G01023, AT2G17000, AT3G41762, AT3G41979, AT3G46480, AT5G10340, AT5G20090, AT5G20100, AT5G39390, AT5G53070, EID1, FLD, GUN1, SEC8

Family: C2H2
Product: Exonuclease family protein
GEO sample: GSM1925232
